Organism: Homo sapiens
Source: miEAA, NPInter mature

microRNAs (22):
hsa-miR-1305, hsa-miR-3188, hsa-miR-128-3p, hsa-miR-27b-3p, hsa-miR-466, hsa-miR-221-3p, hsa-miR-199b-3p, hsa-miR-516b-3p, hsa-miR-653-5p, hsa-miR-2355-5p, hsa-miR-9-3p, hsa-miR-3185, hsa-miR-3119, hsa-miR-576-3p, hsa-miR-2115-3p, hsa-miR-27a-3p, hsa-miR-609, hsa-miR-3681-3p, hsa-miR-335-3p, hsa-miR-199a-3p, hsa-miR-516a-3p, hsa-miR-216a-3p

microRNA set: MIPOL1
